Organism: Schizosaccharomyces pombe
Source: Gene Ontology annotations
Aspect: molecular function
Evidence codes: ISO sequence orthology

Genes annotated directly (1):
- oms1 (methyltransferase): enables, ISO

GO term: thiol S-methyltransferase activity
Catalysis of the reaction: S-adenosyl-L-methionine + a thiol = S-adenosyl-L-homocysteine + a thioether.
Identifier: GO:0018708
Parent terms: is a S-methyltransferase activity; is a S-adenosylmethionine-dependent methyltransferase activity
